Disease: polycystic kidney disease
Species: Xenopus laevis
Database: Alliance of Genome Resources disease annotations
Description: A cystic kidney disease that is characterized by the growth of fluid-filled cysts in the kidneys that reduces kidney function and may lead to kidney failure.
Identifier: DOID:0080322
Synonyms: polycystic kidney; polycystic kidney diseases; polycystic kidneys; polycystic renal disease; polycystic renal diseases
Parent terms: is a cystic kidney disease; is a Multiple Abnormalities
Child terms with annotated genes: Meckel syndrome 1 (1); Meckel syndrome 2 (1); Meckel syndrome 3 (1); Meckel syndrome 4 (1); Meckel syndrome 5 (1); Meckel syndrome 6 (1); Meckel syndrome 13 (1); autosomal recessive polycystic kidney disease (10); autosomal dominant polycystic kidney disease (34)
Evidence codes: IEA electronic annotation

Associated genes (3):
- ganab.L (glucosidase II alpha subunit L homeolog): implicated via orthology, IEA based on GANAB (Hsa)
- ganab.S (glucosidase II alpha subunit S homeolog): implicated via orthology, IEA based on GANAB (Hsa)
- pkd2.L (polycystin 2, transient receptor potential cation channel L homeolog): implicated via orthology, IEA based on PKD2 (Hsa)

Further genes annotated to more specific terms (46):
- alg9.L (ALG9, alpha-1,2-mannosyltransferase L homeolog)
- dnajb11.S (DnaJ heat shock protein family (Hsp40) member B11 S homeolog)
- dnajb11.L (DnaJ heat shock protein family (Hsp40) member B11 L homeolog)
- mmp9.2.L (matrix metallopeptidase 9 gene 2 L homeolog)
- gpbar1.S (G protein-coupled bile acid receptor 1 S homeolog)
- tmem216.L (transmembrane protein 216 L homeolog)
- tmem107.L (transmembrane protein 107 L homeolog)
- stat6.S (signal transducer and activator of transcription 6 S homeolog)
- alg5.L (ALG5, dolichyl-phosphate beta-glucosyltransferase L homeolog)
- dzip1l.S (DAZ interacting zinc finger protein 1-like S homeolog)
- mmp9.S (matrix metallopeptidase 9 gene 1 S homeolog)
- lrp5.L (LDL receptor related protein 5 L homeolog)
- cdc25a.L (cell division cycle 25A L homeolog)
- cdkn1a.S (cyclin-dependent kinase inhibitor 1A S homeolog)
- pkhd1.L (PKHD1 ciliary IPT domain containing fibrocystin/polyductin L homeolog)
- cfb.S (complement factor B S homeolog)
- cfb.L (complement factor B L homeolog)
- pkd1.L (polycystin 1, transient receptor potential channel interacting L homeolog)
- itga8.S (integrin subunit alpha 8 S homeolog)
- alg5.S (ALG5, dolichyl-phosphate beta-glucosyltransferase S homeolog)
- mmp1.L (matrix metallopeptidase 1 L homeolog)
- myc.S (MYC proto-oncogene, bHLH transcription factor S homeolog)
- cep290.L (centrosomal protein 290 L homeolog)
- edn1.S (endothelin 1 S homeolog)
- dzip1l.L (DAZ interacting zinc finger protein 1-like L homeolog)
- c3.L (complement C3 L homeolog)
- gpbar1.L (G protein-coupled bile acid receptor 1 L homeolog)
- mtor.L (mechanistic target of rapamycin kinase L homeolog)
- cdkn1a.L (cyclin-dependent kinase inhibitor 1A L homeolog)
- cc2d2a.L (coiled-coil and C2 domain containing 2A L homeolog)
- fos.S (FBJ murine osteosarcoma viral oncogene homolog S homeolog)
- myc.L (MYC proto-oncogene, bHLH transcription factor L homeolog)
- ift140.L (intraflagellar transport 140 L homeolog)
- mmp1.S (matrix metallopeptidase 1 S homeolog)
- cdc25a.S (cell division cycle 25A S homeolog)
- nek8.S (NIMA-related kinase 8 S homeolog)
- edn1.L (endothelin 1 L homeolog)
- mks1.L (Meckel syndrome, type 1 L homeolog)
- c3.S (complement C3 S homeolog)
- mmp9.2.S (matrix metallopeptidase 9 gene 2 S homeolog)
- fos.L (FBJ murine osteosarcoma viral oncogene homolog L homeolog)
- itga8.L (integrin subunit alpha 8 L homeolog)
- tmem67.S (transmembrane protein 67 S homeolog)
- stat6.L (signal transducer and activator of transcription 6 L homeolog)
- c9.L (complement C9 L homeolog)
- rpgrip1l.L (RPGRIP1-like L homeolog)
